# regulation of actin filament polymerization (GO:0030833)

Organism: Caenorhabditis elegans
Source: WormEnrichr library GO Biological Process AutoRIF
Set type: genes linked to the term through PubMed papers that mention both

Genes (10):
lim-6, arx-5, cas-2, wsp-1, arx-7, arx-6, fozi-1, arx-2, arx-1, unc-60
